Pellagra
Homo sapiens, Enrichr library Rare Diseases AutoRIF ARCHS4 Predictions

Set type: genes associated with a disease
Resource: https://amp.pharm.mssm.edu/geneshot/

Genes (200):
AADAC, ABCD1, ACP2, ACP5, ACSL5, ADAMDEC1, ADORA2A, ALDOB, AMPD3, ANPEP, ANXA11, AOC1, APH1A, APOA4, APOBEC1, ARAP1, ARHGEF11, ATF5, BCL3, BTNL3, BTNL8, C1QA, C1QC, CAPG, CAPZB,
CCL15-CCL14, CCR5, CCRL2, CD14, CD163, CD40, CD68, CDHR2, CDHR5, CEBPB, CES2, CHMP4B, CLRN3, CPO, CREB3L3, CREG1, CSF1R, CTSB, CTSD, CTSZ, CYP27A1, CYP2C18, CYP4F12, CYP4F2, DGAT1,
DNM2, DPEP1, EFHD2, EHD1, ELF4, ELL, EMILIN2, ENPEP, ESRRA, FABP2, FBP1, FCGRT, FLVCR2, FTH1, FTL, FURIN, GAA, GAK, GBA3, GLYCTK, GM2A, GPR84, GRAMD1A, GRINA, GRN,
GUCA2A, HCK, HEXB, ICAM1, IER3, IFI30, IFNGR2, IKBKG, IL13RA1, IL1RN, KCNQ1, KHK, KIAA2013, LAMP1, LASP1, LGALS9, LGMN, LILRB2, LILRB4, MAN2B1, MAPKAPK2, MEP1A, MEP1B, METRNL, MGAM,
MGAT1, MGAT4B, MMP19, MMP9, MOGAT2, MTTP, MYO1A, MYO9B, NAGLU, NFKB2, NFKBIE, NINJ1, NPL, NR1H3, NR1H4, NR1I2, NUCB1, OGFR, OSCAR, OSGIN1, OTC, PCK2, PEPD, PFKFB3, PIK3R5,
PILRA, PIM3, PLAUR, PLB1, PLCB3, PLEKHM2, PLEKHO2, PNPLA6, PPIF, PRAP1, PRKCD, PSAP, PTPN1, RAB20, RAB35, RAB5C, RAB7B, RBP2, RELB, RHOG, RNF19B, RPS6KA1, SBNO2, SDF4, SECTM1,
SELENOP, SEPHS2, SH3BP1, SI, SIGLEC1, SIGLEC9, SIRPA, SLC10A2, SLC13A2, SLC15A3, SLC23A1, SLC36A1, SLC39A5, SLC7A7, SLC7A9, SLCO2B1, SPHK1, SPI1, SQOR, SRC, STAB1, STXBP2, TCIRG1, TDP2, TICAM1,
TMBIM1, TMEM127, TMEM176A, TMEM82, TMIGD1, TNFAIP2, TNFRSF14, TNFRSF1A, TNFRSF1B, TNIP1, TOM1, TRAF1, TRIM25, TRIP10, TYMP, UNC93B1, VASP, VDR, VNN1, WDR1, WDR81, XPNPEP2, XXBAC-BPG116M5.17, ZC3H12A, ZDHHC5
